Phenotype: Cerebral cortical hemiatrophy
Species: Homo sapiens
Database: Human Phenotype Ontology gene annotations
Description: Atrophy of one side of the brain, characterized by findings including thinning of the cerebral cortex, reduced volume of the cerebral white matter with abnormal myelination, and enlargement of the ispilateral fourth ventricle.
Identifier: HP:0100308
Parent terms: is a Cerebral cortical atrophy

Genes with this phenotype in their diseases (6):
- TCTN3 (tectonic family member 3): Orofaciodigital syndrome type 4 (ORPHA:2753, frequent)
- MBTPS2 (membrane bound transcription factor peptidase, site 2): Ichthyosis follicularis-alopecia-photophobia syndrome (ORPHA:2273, occasional)
- ACTB (actin beta): Baraitser-Winter cerebrofrontofacial syndrome (ORPHA:2995, frequent)
- EHMT1 (euchromatic histone lysine methyltransferase 1): Kleefstra syndrome due to 9q34 microdeletion (ORPHA:96147, occasional)
- MYO5A (myosin VA): Neuroectodermal melanolysosomal disease (ORPHA:33445, occasional)
- ACTG1 (actin gamma 1): Baraitser-Winter cerebrofrontofacial syndrome (ORPHA:2995, frequent)
